GO term: proton channel activity
Species: Drosophila melanogaster
Database: Gene Ontology annotations
Description: Enables the facilitated diffusion of a hydrogen ion (by an energy-independent process) involving passage through a transmembrane aqueous pore or channel without evidence for a carrier-mediated mechanism.
Identifier: GO:0015252
Synonyms: hydrogen ion channel activity
Parent terms: is a monoatomic cation channel activity; is a proton transmembrane transporter activity
Child terms with annotated genes: proton-transporting ATP synthase activity, rotational mechanism (24)
Aspect: molecular function
Evidence codes: IBA biological aspect of ancestor; IDA direct assay; IEA electronic annotation

Genes annotated directly (3):
- OtopLa (Otopetrin-like a): enables, IDA PMID:34140480; IEA; IBA
- OtopLc (Otopetrin-like c): enables, IDA PMID:29371428; IEA; IBA
- OtopLb (Otopetrin-like b): enables, IEA; IBA

Further genes annotated to more specific terms (24):
ATPsynO sun ATPsynCF6 ATPsyngamma ATPsyndelta ATPsynbeta ATPsynbetaL mt:ATPase8 ATPsynD ATPsynC CG15459 blw ATPsynGL ATPsynG ATPsynCF6L ATPsynB mt:ATPase6 CG15458 knon ATPsynF ATPsynE CG17300 ATPsynepsilonL Neb-cGP
